# FAM177A1

Organism: Homo sapiens
Source: Enrichr library BioPlex 2017
Set type: proteins that physically interact with the named protein or belong to its complex
Resource: http://bioplex.hms.harvard.edu/

Genes (21):
CLCN7, DHX38, NAPG, ODR4, TGS1, DCUN1D5, SLX9, OSTM1, STEAP3, MRPS31, GPKOW, C12orf43, GTF2F2, SLC27A2, VPS13B, NCEH1, UFSP2, FAM204A, RIOK1, SUGP1, RHOJ
